# UGAACUA

Organism: Homo sapiens
Source: miEAA, miRBase Seed family mature

microRNAs (1):
hsa-miR-7158-3p
